DisGeNET Gene-Phenotype Associations
Organism: Homo sapiens
Source: Harmonizome
Gene-phenotype associations sourced from curated repositories, GWAS catalogues, animal models and the scientific literature

NBPF8, NBPF9 (Macrognathia)
ACTG1 (Hypertelorism; Interpupillary distance more than 2 SD above the mean (alternatively, the appearance of an increased interpupillary distance or widely spaced eyes). (Human Phenotype Ontology, HP_0000316))
COL2A1, HDAC4, HOXD13, PTHLH, RAD51 (Brachydactyly; A bone development disease characterized by short fingers and toes. (Human Disease Ontology, DOID_0050581))
ADAMTS16, CIT, ZNF521 (Urge Incontinence)
GLUD1, HADH (Hyperleucinemia)
CDH23 (Euthyroid Hyperthyroxinemia; An abnormality of thyroid physiology (HP:0002926) characterized by increased levels of thyroxine without evidence of clinical thyroid disease. (Human Phenotype Ontology, HP_0008247))
TMEM240 (Microsaccadic Pursuit)
SLC6A3 (Paternal Alcoholism)
ACE, AVP, CLOCK (Nocturnal Polyuria)
GALE, GALK1, GALT, SLC25A13 (Hypergalactosemia)
BCHE, PLAT (Monoparesis)
GCK (Fasting Hyperglycaemia)
ACVRL1, ENG (Fingerpad Telangiectases; Telangiectasia (small dilated blood vessels) located in the fingerpads at the tips of the fingers. (Human Phenotype Ontology, HP_0006107))
GRIN2A, MFSD2A, TTPA (Dysglossia)
KCTD7 (Geniospasm 1)
EXOC3L2, LRRCC1, WDR19 (Echogenic Kidneys)
CDH11 (Hypospadias; A physical disorder characterized by an abnormally placed urethral opening on the underside of the penis or on the perineum. (Human Disease Ontology, DOID_10892))
VGLL3 (Lupus-Like Rash)
FGFR1, INPP5E, MET, MYF5, NF1 (Pseudarthrosis)
CYP19A1, FMR1 (Macroorchidism; The presence of abnormally large testes. (Human Phenotype Ontology, HP_0000053))
BAAT (Hypercholanemia)
CALR, CYP2D6, FLT4, PKD2L1, REM1, UNG (Nightmares)
CDC73, CYP24A1, GCM2, MEN1, SLC34A1 (Hypercalcemia)
PLAT (Embolus)
MAPT, PANK2, XPR1 (Verbal Repetition)
BET1, ERBB2, TTR (Hyperemesis)
TPH1 (Homicidal)
KMT2E (Soiling)
CCR5, CDK4 (Charmed)
COQ2, PDSS2 (Heavy Proteinuria)
